GO0007626 locomotory behavior
Rattus norvegicus, miEAA, miRWalk GO mature

microRNAs (5):
rno-let-7d-5p, rno-miR-132-3p, rno-miR-145-5p, rno-miR-21-5p, rno-miR-494-3p
